Organism: Homo sapiens
Source: miEAA, miRWalk GO mature

microRNAs (62):
hsa-miR-124-3p hsa-miR-429 hsa-miR-103a-3p hsa-miR-182-5p hsa-miR-19a-3p hsa-miR-494-3p hsa-miR-222-3p hsa-miR-340-5p hsa-miR-153-3p hsa-miR-365a-3p hsa-miR-200c-3p hsa-miR-200b-3p hsa-miR-296-3p hsa-miR-451a hsa-let-7b-5p hsa-let-7a-5p hsa-miR-125b-5p hsa-miR-92a-3p hsa-miR-143-3p hsa-miR-24-2-5p hsa-miR-215-5p hsa-miR-18a-5p hsa-miR-20a-5p hsa-miR-196b-5p hsa-miR-296-5p
hsa-miR-10b-5p hsa-miR-29c-3p hsa-miR-449a hsa-miR-96-5p hsa-miR-34a-5p hsa-miR-630 hsa-miR-15b-5p hsa-miR-204-5p hsa-miR-181c-5p hsa-miR-29a-3p hsa-miR-32-5p hsa-miR-192-5p hsa-miR-15a-5p hsa-miR-375-3p hsa-miR-34c-5p hsa-miR-132-3p hsa-miR-484 hsa-miR-1-3p hsa-miR-221-3p hsa-miR-181a-5p hsa-miR-7-5p hsa-miR-34b-5p hsa-miR-181d-5p hsa-miR-335-5p hsa-miR-181b-5p
hsa-miR-24-3p hsa-miR-136-5p hsa-miR-196a-5p hsa-miR-34b-3p hsa-miR-25-3p hsa-miR-195-5p hsa-miR-21-5p hsa-miR-19b-3p hsa-miR-17-5p hsa-miR-16-5p hsa-miR-148a-3p hsa-miR-29b-3p

microRNA set: GO0043583 ear development
